Gene list: cellular response to cholesterol
Species: Homo sapiens
Database: Harmonizome dataset GO Biological Process Annotations 2025
Description: Any process that results in a change in state or activity of a cell (in terms of movement, secretion, enzyme production, gene expression, etc.) as a result of a cholesterol stimulus. (Gene Ontology, GO_0071397)
Link: http://amigo.geneontology.org/amigo/term/GO:0071397
Set type: biological process
Association: gene-biological process associations from curated gene annotations
Measurement: association by literature curation

Genes (13):
CES1 CYP7A1 GPLD1 GPR155 GRAMD1A GRAMD1B GRAMD1C LRP6 MLC1 NFE2L1 OSBPL7 PTCH1 SMOX
